Organism: Homo sapiens
Source: Harmonizome dataset HuGE Navigator Gene-Phenotype Associations
Set type: phenotype
Association: gene-phenotype associations by automated GWAS curation
Measurement: genetic association by text-mining

Genes (27):
- APC (APC regulator of Wnt signaling pathway)
- BRAF (B-Raf proto-oncogene, serine/threonine kinase)
- CAT (catalase)
- CCND1 (cyclin D1)
- CDH1 (cadherin 1)
- CDKN1A (cyclin dependent kinase inhibitor 1A)
- CDKN1B (cyclin dependent kinase inhibitor 1B)
- EGFR (epidermal growth factor receptor)
- ERBB2 (erb-b2 receptor tyrosine kinase 2)
- FAS (Fas cell surface death receptor)
- FASLG (Fas ligand)
- FBXW7 (F-box and WD repeat domain containing 7)
- GSTM1 (glutathione S-transferase mu 1)
- HPSE (heparanase)
- IL1B (interleukin 1 beta)
- IL1RN (interleukin 1 receptor antagonist)
- KIT (KIT proto-oncogene, receptor tyrosine kinase)
- KLF6 (KLF transcription factor 6)
- KRAS (KRas proto-oncogene, GTPase)
- MPO (myeloperoxidase)
- NTHL1 (nth like DNA glycosylase 1)
- PDGFRA (platelet derived growth factor receptor alpha)
- PIK3CA (phosphatidylinositol-4,5-bisphosphate 3-kinase catalytic subunit alpha)
- PSCA (prostate stem cell antigen)
- RUNX3 (RUNX family transcription factor 3)
- SMAD4 (SMAD family member 4)
- TP53 (tumor protein p53)

Gene list: Intestinal Neoplasms
